Disease: pre-malignant neoplasm
Species: Xenopus tropicalis
Database: Alliance of Genome Resources disease annotations
Description: A disease of cellular proliferation that results in abnormal growths in the body, which do not invade or destroy the surrounding tissue but, given enough time, will transform into a cancer.
Identifier: DOID:0060071
Synonyms: Precancerous Condition; precancerous conditions; Preneoplastic Condition; preneoplastic conditions
Parent terms: is a disease of cellular proliferation
Child terms with annotated genes: xeroderma pigmentosum (12); in situ carcinoma (141); actinic keratosis (4); Leukoplakia (14)
Evidence codes: IEA electronic annotation

Associated genes (49):
- mhc2-dab (major histocompatibility complex, class II, DA beta): implicated via orthology, IEA based on HLA-DQB1 (Hsa)
- LOC100498223 (mucin-2): marker via orthology, IEA based on Muc2 (Rno)
- casp10 (caspase 10): implicated via orthology, IEA based on Casp8 (Rno)
- LOC100496055 (pulmonary surfactant-associated protein D): marker via orthology, IEA based on SFTPD (Hsa)
- ace (angiotensin I converting enzyme): implicated via orthology, IEA based on Ace (Rno)
- LOC100485405 (mucin-2): marker via orthology, IEA based on Muc2 (Rno)
- bid (BH3 interacting domain death agonist): implicated via orthology, IEA based on Bid (Rno)
- tgfb2 (transforming growth factor beta 2): marker via orthology, IEA based on Tgfb2 (Rno)
- gsk3b (glycogen synthase kinase 3 beta): implicated via orthology, IEA based on Gsk3b (Rno)
- LOC100494747 (mucin-2): marker via orthology, IEA based on Muc2 (Rno)
- LOC100498375 (mucin-2): marker via orthology, IEA based on Muc2 (Rno)
- fas (Fas cell surface death receptor): implicated via orthology, IEA based on Fas (Rno)
- LOC100490385 (glutathione S-transferase P 1): marker via orthology, IEA based on Gstp1 (Rno) | implicated via orthology, IEA based on GSTP1 (Hsa)
- stat3 (signal transducer and activator of transcription 3 gene 1): marker via orthology, IEA based on Stat3 (Rno)
- tp53 (tumor protein p53): marker via orthology, IEA based on Tp53 (Rno)
- LOC101730710 (glutathione S-transferase P 1): implicated via orthology, IEA based on GSTP1 (Hsa) | marker via orthology, IEA based on Gstp1 (Rno)
- gstm1 (glutathione S-transferase mu 1): implicated via orthology, IEA based on GSTM1 (Hsa)
- myc (MYC proto-oncogene, bHLH transcription factor): implicated via orthology, IEA based on Myc (Rno)
- insr (insulin receptor): marker via orthology, IEA based on Insr (Rno)
- mapk1 (mitogen-activated protein kinase 1): implicated via orthology, IEA based on MAPK1 (Hsa)
- XB5952892 (uncharacterized XB5952892): marker via orthology, IEA based on SFTPD (Hsa)
- fos (FBJ murine osteosarcoma viral oncogene homolog): marker via orthology, IEA based on Fos (Rno)
- ppm1d (protein phosphatase, Mg2+/Mn2+ dependent 1D): marker via orthology, IEA based on PPM1D (Hsa)
- stat3.2 (signal transducer and activator of transcription 3, gene 2): marker via orthology, IEA based on Stat3 (Rno)
- smad4 (SMAD family member 4): marker via orthology, IEA based on Smad4 (Rno)
- casp9 (caspase 9): implicated via orthology, IEA based on Casp9 (Rno)
- LOC100492329 (mucin-2): marker via orthology, IEA based on Muc2 (Rno)
- bax (BCL2-associated X protein): implicated via orthology, IEA based on Bax (Rno)
- ptch1 (patched 1): implicated via orthology, IEA based on PTCH1 (Hsa)
- shh (sonic hedgehog): marker via orthology, IEA based on Shh (Rno)
- LOC100494113 (mucin-2): marker via orthology, IEA based on Muc2 (Rno)
- muc2 (mucin 2, oligomeric mucus/gel-forming): marker via orthology, IEA based on Muc2 (Rno)
- gstt1 (glutathione S-transferase theta 1): implicated via orthology, IEA based on GSTT1 (Hsa)
- smad3 (SMAD family member 3): implicated via orthology, IEA based on Smad3 (Rno)
- foxp3 (forkhead box P3): implicated via orthology, IEA based on FOXP3 (Hsa)
- gli1 (GLI family zinc finger 1): marker via orthology, IEA based on Gli1 (Rno)
- tff3.2 (trefoil factor 3, gene 2): marker via orthology, IEA based on Tff3 (Rno)
- sufu (SUFU negative regulator of hedgehog signaling): marker via orthology, IEA based on Sufu (Rno)
- LOC100485197 (mucin-2): marker via orthology, IEA based on Muc2 (Rno)
- LOC100490280 (mucin-2): marker via orthology, IEA based on Muc2 (Rno)
- atm (ATM serine/threonine kinase): marker via orthology, IEA based on Atm (Rno)
- cdkn1a (cyclin-dependent kinase inhibitor 1A): marker via orthology, IEA based on Cdkn1a (Rno)
- nfkbia (NFKB inhibitor alpha): marker via orthology, IEA based on Nfkbia (Rno)
- casp3.2 (caspase 3, gene 2): implicated via orthology, IEA based on Casp3 (Rno)
- LOC100497756 (mucin-2): marker via orthology, IEA based on Muc2 (Rno)
- gli3 (GLI family zinc finger 3): marker via orthology, IEA based on Gli3 (Rno)
- LOC100485356 (mucin-2): marker via orthology, IEA based on Muc2 (Rno)
- smo (smoothened, frizzled class receptor): marker via orthology, IEA based on Smo (Rno)
- casp8 (caspase 8): implicated via orthology, IEA based on Casp8 (Rno)

Further genes annotated to more specific terms (154):
ercc3, LOC101733893, hdac1, map2k4, ccnb1.2, prss8, cdkn2b, akr1c4, hdac6, tp73, ptk2, akt1, oca2, areg, ccnd1, xiap, rela, ercc6, ddb2, pdpn, ctnnb1, knstrn, akr1c3, fosl1, ddb1,
LOC100496615, angpt1, cdh1, timp4, polh, tymp, top2a, lrp1, runx3, cdh3, hdac2, kdrl, pou5f3.3, xpc, sfrp1, csf1r, apex1, pou5f3, srsf1, amacr, LOC100494522, ccnb1, aurkb, phb1, thrb,
bcl2, slc30a4, cyp26a1, map2k7, fgf8, fancf, pten, h2ax.2, mmp2, erbb3, tgfb1, dlg1, cd274, LOC108644826, igf2r, LOC496795, socs1, ercc1, mgp, rxra, tert, mlh1, pou5f3.2, LOC116408900, nuf2,
msh2, mmp9.2, creb3l4, fzd4, cadm1, xpa, ccng1, cdkn1b, tlr9, h2ax, anxa1, birc5, ptges, erbb4, timp2, esr1, XB5802829, vegfa, LOC116406435, ctnna1, brca1, tff3, terf2, vegfb, stat5b,
alox5, LOC734139, pdgfra, esr2, map2k6, bnip3, axin2, pak2, hif1a, casp6, il1b, erbb2, lef1, btg2, ptgs2, ercc2, brca2, ywhaq, LOC116409681, pdcd1, ercc4, cyp19a1, tp63, adam9, alpl,
aurka, carm1, faslg, socs3, fgf6, XB5895996, prkca, XB22062350, snai1, mki67, igf1, skp2, src, cdk4, ccne1, st14, rb1, socs2, pgr, ccnd2, akr1c2, h2ac16, xrcc1, notch4, casp1,
ercc5, ar, LOC105946938, anxa1.3
